# Amegakaryocytic thrombocytopenia

Organism: Homo sapiens
Source: Enrichr library DisGeNET
Set type: genes associated with a disease
Resource: https://www.disgenet.org

Genes (9):
- ABL1 (ABL proto-oncogene 1, non-receptor tyrosine kinase)
- BRAF (B-Raf proto-oncogene, serine/threonine kinase)
- EVPL (envoplakin)
- GP6 (glycoprotein VI platelet)
- HOXA11 (homeobox A11)
- MAP2K1 (mitogen-activated protein kinase kinase 1)
- MECOM (MDS1 and EVI1 complex locus)
- MPL (MPL proto-oncogene, thrombopoietin receptor)
- PTPN11 (protein tyrosine phosphatase non-receptor type 11)
